positive regulation of isotype switching
Xenopus tropicalis, Gene Ontology annotations

Any process that activates or increases the frequency, rate or extent of isotype switching.

Identifier: GO:0045830
Synonyms: positive regulation of class switch recombination; positive regulation of class switching; positive regulation of isotype switch recombination; up regulation of isotype switching; up-regulation of isotype switching; upregulation of isotype switching
Parent terms: is a positive regulation of immunoglobulin production; is a positive regulation of immunoglobulin mediated immune response; is a regulation of isotype switching; is a positive regulation of DNA recombination; is a positive regulation of B cell activation; is a positive regulation of developmental process
Regulates: positively regulates isotype switching
Aspect: biological process
Evidence codes: IEA electronic annotation; ISS sequence or structural similarity

Genes annotated directly (2):
- tp53bp1 (tumor protein p53 binding protein 1): acts upstream of or within, IEA
- hmces (5-hydroxymethylcytosine binding, ES cell specific): acts upstream of or within, ISS
